Gene list: NCI-H740
Species: Homo sapiens
Database: Harmonizome dataset Sanger Dependency Map Cancer Cell Line Proteomics
Description: cell line derived from Small Cell Lung Carcinoma Metastasis (Cell Model Passports, SIDM01118)
Link: https://cellmodelpassports.sanger.ac.uk/passports/SIDM01118
Set type: cell line
Association: gene-cell line associations by differential expression of genes across cell lines
Measurement: protein expression by mass spectrometry

Higher abundance (99):
SUMO2 TTC9 TSN TARDBP CCDC134 TUBB2B TUBB3 CD81 STRN CBX1 PRKRA SRSF4 PHIP MESTP4 LUC7L3 KPNA1 SFXN2 HTATSF1 ACTL6A HEBP2 ZNHIT2 MAPRE3 ABAT CCP110 NUSAP1
CARHSP1 SH3GLB2 NRGN CDYL DBR1 STK39 PRPSAP1 CHAMP1 GLCE ZNF512 TAGLN3 LOC442389 HMGCS1 INPPL1 RBP1 ZNF428 SMAD4 DDX46 NCAPH2 MFSD1 TMPO HYOU1 ZFP91 MSH2 MPLKIP
BUD31 SERPINB1 PIN1 MAPK13 MBTD1 GNAS FN3KRP IGFBP2 CEP131 DYNLL2 PSIP1 UBTF ATP6V1B2 NCAPD3 GSK3B KRT20 UBXN7 PRSS2 SMARCC2 CRTC2 CC2D1A USP21 PAFAH1B2 RPRD1A KIF5C
DPYSL4 MSH6 LMNB1 HP1BP3 MAP1B HMGN2 TSSC4 ECT2 TBCB NAPG DPYSL3 COPS7B GDI1 RBM6 ATP6V1D NIPBL ZNF292 GDE1 HPSE ENO2 ADNP ADD2 DLG3 HNRNPA0

Lower abundance (100):
ACOT9 ALDH18A1 ANK1 ARL1 BMS1 BOP1 C11orf68 C1QBP CCDC51 CHURC1 COA7 CUL4A D2HGDH DDX21 EIF1AX ELAC2 ETFA ETFB EXOSC7 FAM184B FLJ31662 FSAF1 GAR1 GLUD1 GNL3
GRPEL1 HAUS3 HCLS1 HEATR1 HEBP1 IMP3 INTS4 IPO4 IRF8 JAK1 LETM1 LYAR MMP27 MRPS12 MRPS14 MRPS17 MRPS27 MRPS31 MRPS34 MRPS35 MRPS6 MTHFD1L MTRF1L MYBBP1A NAT10
NDC1 NGDN NHSL3 NIFK NOL6 NOL7 NOLC1 NOP14 NOP16 NOP2 NPM3 NTPCR OCIAD1 OXA1L PAH PDCD11 PEPD PES1 PI4KB PLPP6 PNO1 POLR1E PYCR1 RDH13 RPS19P3
RRP1 RRP12 RRP7A RRP9 RSL1D1 SCO1 SETD2 SH3KBP1 SHOC2 SIRT5 SLAIN2 SLC27A2 SUCLG2 SUPT3H THAP11 TMEM68 TNC TRAP1 VTI1B VWA8 WDR12 WDR36 WDR74 ZFTRAF1 ZNF593
